Organism: Caenorhabditis elegans
Source: WormBase phenotype annotations

Genes whose perturbation gives this phenotype (2):
- unc-68 (Ryanodine receptor): (allele) WBPaper00000484; (allele) WB:WBVar00143612; (allele) WB:WBVar00144733; 2 more
- lev-8 (AcetylCholine Receptor): (allele) WBPaper00000484

Phenotype: head levamisole resistant
The heads of animals fail to respond to the concentration of levamisole that elicits a response in control animals. In C. elegans, heads contract at >10uM for intact animals and >1uM for cut animals.
Identifier: WBPhenotype:0000561
Parent terms: is a levamisole resistant
